Organism: Arabidopsis thaliana
Source: Plant Cistrome DAP-seq (O'Malley et al. 2016)
Assay: DAP-seq on PCR-amplified, unmethylated leaf genomic DNA
Peaks: 392
Target rule: peak summit from 1,000 bp upstream to 200 bp downstream of the gene start

Genes with a peak near their start (121):
AT5G51440, AT1G21327, AT5G52605, AT3G32920, AT2G24780, AT4G28370, DET1, AT1G21738, AT4G31180, AT5G47890, AT2G25350, RAN3, PEX3-1, AT3G41761, AT3G45740, NIH, VPS41, AT3G19240, AT3G30820, AT4G32160, ERF1-1, AT2G33220, APY1, AT5G44330, AT1G07985,
VAP27-1, AT5G47480, AT1G65820, AT1G74370, AT2G46560, RS31a, AT3G60770, VTI1B, AT2G07687, AT3G61180, AT1G14205, TRX1, PGM3, CAD1, AT1G34380, p24beta2, UGD2, AT3G41762, TCP15, AT3G60450, AT4G36648, PRF5, NUDT22, GDPD5, AT4G31170,
AT4G18080, AT1G71970, MC4, AT5G55640, AT2G01023, cICDH, AT5G25080, CSI1, AT1G04420, AT3G51050, Cpn60beta4, c-NAD-MDH1, AT1G74205, AT2G16586, EYE, MUR1, SNF7.1, UGT80B1, AT1G01230, AT2G01010, AT3G41979, AT3G01260, ARF22, AT3G44580, AT5G16280,
BIOF, GLY2, AT1G34220, AT3G14960, RCI2A, AT3G50123, NAI2, LCR53, DRL1, AT2G15042, AT3G32930, ENODL3, AT4G39750, AT3G60780, AT1G26235, AT5G24480, AT2G08986, AT1G72690, ABCI17, UGD3, AT5G53140, AT3G58050, AT5G16210, AT4G14060, AT5G25070,
AT2G30120, AT2G10950, FRD3, RPA70D, AT5G04390, TLP10, COL3, AT5G42504, AT5G10340, AT3G45730, SNOR95, AT1G72190, CFM2, AT5G24490, AT1G22180, GUT15, OTP85, AT5G20885, AT3G19230, AT2G34580, AT5G47390

Regulon: GATA19 binding targets
Family: C2C2gata
Product: GATA transcription factor 19
GEO sample: GSM1925213
